# carbohydrate derivative catabolic process

Organism: Mus musculus
Source: Gene Ontology annotations
Aspect: biological process
Evidence codes: IEA electronic annotation

The chemical reactions and pathways resulting in the breakdown of carbohydrate derivative.

Genes annotated directly (1):
- Ids (iduronate 2-sulfatase): involved in, IEA

Further genes annotated to more specific terms (210):
Ada, Adamts12, Adamts20, Adamts4, Adpgk, Aldh1a1, Aldh1a7, Aldoa, Aldoart2, Aldob, Aldoc, Amdhd2, Ampd3, Aoah, Arsa, Arsb, Bcl2l13, Bpgm, Btk, Cd44, Cda, Cela1, Cemip, Cemip2, Chi3l1,
Chia1, Chil3, Chil4, Chil5, Chil6, Chit1, Col6a1, Ctbs, Ctsl, Dctpp1, Dera, Dnph1, Dpyd, Dpys, Dut, Edem2, Edem3, Eno1, Eno2, Eno3, Eno4, Enpp1, Enpp4, Entpd1, Entpd4,
Entpd5, Entpd6, Entpd7, Ep300, Fabp1, Fbxo17, Fbxo2, Fbxo27, Fbxo44, Fbxo6, Fgf2, Fkrp, Foxk1, Foxk2, Fuca1, Fuca2, Galc, Gale, Galk1, Galns, Galt, Gapdh, Gapdhrt, Gapdhrt2, Gapdhs,
Gba1, Gba2, Gck, Gda, Gla, Glb1, Gm2a, Gmpr2, Gnat1, Gnpda1, Gnpda2, Gns, Gpc1, Gpd1, Gpd1l, Gpi1, Gpr87, Gusb, Hexa, Hexb, Hgsnat, Hint1, Hk1, Hk2, Hk3,
Hkdc1, Hmmr, Hprt1, Hpse, Hspa12a, Hyal1, Hyal2, Hyal3, Hyal4, Hyal5, Idua, Itpa, Khk, Lct, Lipa, Lyg1, Lyg2, Lyve1, Man1a, Man2b1, Man2b2, Manba, Mapda, Mfsd8, Mmp12,
Mpi, Mttp, Naga, Nagk, Naglu, Nccrp1, Neu1, Neu2, Neu3, Neu4, Ngly1, Npl, Nt5c, Nt5c1a, Nt5c1b, Nt5c2, Nt5c3, Nt5e, Nt5m, Nudt1, Nudt15, Nudt16, Nudt18, Nudt9, Ovgp1,
Pde10a, Pde1a, Pde2a, Pde4a, Pde4b, Pde4c, Pde4d, Pde5a, Pde7a, Pde7b, Pde8a, Pde8b, Pde9a, Pfkfb1, Pfkfb2, Pfkfb3, Pfkfb4, Pfkl, Pfkm, Pfkp, Pgam1, Pgam2, Pgk1, Pgk2, Pglyrp1,
Pglyrp2, Pglyrp3, Pglyrp4, Pklr, Pkm, Pnliprp2, Pnp, Pnp2, Psap, Ran, Rasl2-9, Renbp, Samhd1, Sgsh, Sirt6, Slc9a1, Spam1, Stab2, Stt3b, Sulf1, Sulf2, Tgfb1, Tkfc, Tpi1, Tymp,
Ucp2, Uox, Upb1, Upp1, Upp2, Urad, Urah, Xdh, Xpo4, Yap1

Identifier: GO:1901136
Synonyms: carbohydrate derivative breakdown; carbohydrate derivative catabolism; carbohydrate derivative degradation
Parent terms: is a catabolic process; is a carbohydrate derivative metabolic process
Child terms with annotated genes: aminoglycan catabolic process (36); glycoprotein catabolic process (41); lipopolysaccharide catabolic process (1); ribonucleotide catabolic process (105); glycolipid catabolic process (17); glycerol-3-phosphate catabolic process (2); amino sugar catabolic process (17); deoxyribose phosphate catabolic process (28); glycosyl compound catabolic process (23)
